microRNA set: ST6GALNAC4
Species: Homo sapiens
Database: miEAA, miRTarBase mature

microRNAs (1):
- hsa-miR-122-5p
